Organism: Mus musculus
Source: TransmiR v3, literature

Activated microRNAs (2):
- mmu-mir-218-1: PMID 26212498
- mmu-mir-218-2: PMID 26212498

Transcription factor: Lhx3 (LIM homeobox protein 3)
